Relations of Homo sapiens ELMO1 in MSigDB transcription factor motif sets, through Pathway Commons

ELMO1 has its expression controlled by AR; ATP12A; ELF1; ELK1; ETS1; ETS2; FOXF2; FOXL1; GABPA; GABPB2; HAND1; KAT2B; LEF1; LHX3; LMO2; MEF2A; MEIS1; MSX1; MYOD1; NR3C1; PAX4; PGR; PITX2; POU3F2; RFX1.
ELMO1 has its expression controlled by SPI1; STAT3; STAT5A; STAT5B; TAL1; TBP; TCF3; TCF4; VSX1; ZEB1.